Organism: Schizosaccharomyces pombe
Source: PomBase single-locus phenotype annotations
Further genes annotated only to more specific terms: 4199

Genes whose perturbation gives this phenotype (8):
- asi1 (protein asi1): asi1+ (wild_type, Knockdown, cell growth assay) PMID:37162093
- ceo2 (inorganic diphosphatase): ceo2+ (wild_type, Knockdown, cell growth assay) PMID:37162093
- rad51 (RecA family recombinase RAD51): rad51delta (deletion, cell growth assay) PMID:41873186
- rad54 (DNA repair protein): rad54delta (deletion, cell growth assay) PMID:41873186
- ema19 (protein ema19): ema19+ (wild_type, Knockdown, cell growth assay) PMID:37162093
- aim29 (protein aim29): aim29+ (wild_type, Knockdown, cell growth assay) PMID:37162093
- rad52 (DNA recombination mediator Rad52 (previously Rad22)): rad52delta (deletion, cell growth assay) PMID:41873186
- end4 (clathrin adaptor End4): end4delta-talin (partial_amino_acid_deletion, Not assayed or wild type, cell growth assay) PMID:15827087

Phenotype: viable cell population
A cell population phenotype in which cells in the population are viable.
Identifier: FYPO:0002058
Parent terms: is a cell population viability
Child terms with annotated genes: decreased cell population growth (2682); normal cell population growth (1251); normal cell population growth rate (108); viable vegetative cell population (4143); viable spore population (71); increased cell population growth (2192)
